Organism: Homo sapiens
Source: Harmonizome dataset Klijn et al., Nat. Biotechnol., 2015 Cell Line Gene Expression Profiles
Set type: cell line
Association: gene-cell line associations by differential expression of gene across cell lines
Measurement: gene expression by RNA-seq

High expression (712):
AOX1, PTPRB, PAPSS2, RIN2, MOK, HYI, PEAR1, PDE4DIP, POLR3G, NBPF10, CLIC4, RRAS2, CARS2, SPATA31H1, PGM2, CAPN2, ECI2, MTSS1, TEX56P, KCND1, SLC9A7, MACIR, NBPF8, TBC1D2, ABI3BP,
TPD52L2, MBOAT2, SEC22B, RTN4, FADS3, WNK4, ERCC2, TRPC4AP, RRM2B, ZHX3, ANXA2, DRP2, NOTCH2NLA, USP6, CDH4, ANXA2P2, TOMM34, POLR2L, CLIP3, CPNE3, DDR2, FIG4, RAB11FIP5, RGMB, PLAT,
ZFYVE9, EPG5, CYLD, MCFD2, ENG, RGMB-AS1, GPR176, DCTN1, PARP3, SLC20A1, ATP6V0E1, SLC39A13, PEA15, CASS4, GLIPR1, ARHGAP24, EXT1, RARG, NIPAL3, FGF2, SH2D4A, ITPRIP, MIEF2, OPHN1, NUDT6,
TSPAN5, ADARB1, MEAK7, FAM241B, ECM1, LARP6, SPEG, COMMD5, TLN1, SNPH, WDR1, OXTR, ADAMTSL4, NABP1, NRGN, FLYWCH1, FCHSD1, DYRK3, SAMD12, PALM2AKAP2, SLC16A4, FAM167A, SZT2, TJP1, SDCCAG8,
MAP1A, ATP2B4, BDNF-AS, MATN2, MRS2, TFE3, RIC8A, AGPAT3, NSFL1C, SLC4A3, MTMR10, BDNF, LPXN, PTPN1, ACO1, FLNC, POLE4, FAN1, TAX1BP3, PLA2G15, COMMD7, MAP7D3, COTL1, ATP6V1H, DLGAP4,
BAD, PTCHD3P1, KLC3, ASAP2, CYB5R1, NEMP2, DYNLRB1, METRNL, SERPINB8, NSMCE3, TLCD5, ADD1, CUL2, ITSN1, APBB2, RTL8C, MROH1, SH3BP5L, SUGCT, CEP170, BCAR3, ANXA5, LETM2, RPLP0P2, PDE2A,
LOC100506870, NANS, ZDHHC7, UAP1, TBC1D2B, RGS11, AFAP1, TP53INP2, ACSS2, CORO1C, HIC1, RTEL1-TNFRSF6B, PLEKHM1, ZNF251, HSPB6, ABHD12, VPS26C, OAF, RIPOR1, LPIN3, TEX261, SOCS5, ACTG1, TUBB6, ACTR1A,
DRAM1, NMT2, C2CD2, SFXN3, TMEM256-PLSCR3, NLGN2, MIR22HG, MSLN, CDC42EP2, CHST7, SCN8A, HERC4, TSPAN10, ARSK, DAB2, PKIG, RAB1A, DGKA, RUSC2, CYBRD1, LOC100506746, P2RX5-TAX1BP3, DNAJC5, CFL2, CCNY,
IFFO1, ILK, FZD4, FHL2, RBPJ, TRAPPC1, FBXL2, KCTD10, RRBP1, LOC654342, GRINA, ACP7, DENND3, SMURF2, PXN-AS1, PLCB2, LOC100129046, DNAJB4, HMOX2, PI4K2A, SLC12A4, KIRREL3, TXNDC9, PLSCR3, CABP7,
SNAPC1, SLC38A7, PHLDA3, TNFRSF6B, FBLIM1, CPPED1, MYL9, CAVIN1, TRIM8, EFEMP2, WNT5B, ARHGEF28, XRN2, THSD1, RPS27L, PFDN5, PARVA, SKIC3, QPRT, YPEL5, YTHDF3, ANTXR2, ARFRP1, TTC23, FHIP2A,
ITGA7, TGFB1I1, PGBD3, FKBP1A, BIVM, BCO2, WASHC2A, HECW2, SH3BGRL3, EHD2, KLHL29, MRNIP, TMEM131, GAS6, VPS39, DPP9-AS1, NRIP1, CAMTA2, ACOT9, SLC25A51, RGS20, PLK2, IKBKB, CUL4A, MTCH1,
LOX, NAV3, SP100, LRP1, PPP1R18, CDC16, PDLIM2, THSD4, GLRX, RAPH1, IGFBP6, DTD1, TNPO1, UBTD1, MAP3K7CL, NR2F1, METRN, MAP2K3, DLG1, AHNAK, PURA, CTSB, LIMA1, RRAS, MEIS3,
ECHDC2, SORBS3, CFLAR, KCNC4, SPATS2, BIVM-ERCC5, ELMOD3, KIF3C, REXO2, ERCC6, NEDD4, PEAK1, THRA, PCID2, ANXA11, CCDC107, NOTCH2, ENTPD7, PARP10, AP1M1, FRMD6, DOCK5, NET1, MAN2A1, LLGL1,
HMOX1, MAPKBP1, TTPAL, ZNF449, ASB1, AK1, WASHC5, RDH14, LOC100505870, MIR22, OSCAR, HOXA5, ASAP1, SNX33, RAPGEF3, SSC5D, CEBPB, MORC3, CAPG, ATOSB, ANO10, CYFIP1, UBE2F, FKBP1A-SDCBP2, LOC646214,
PDLIM5, PI4KB, RARB, MVP, SPRED3, NDUFS4, KLHL3, SPTAN1, LRTM3, NPR2, CCDC9B, TPM2, CFLAR-AS1, CLHC1, DUSP1, VPS13B, RTL8B, PIP5K1A, NBPF14, NEXN, CUL4B, OCRL, SQOR, MSN, LRRK1,
PTK2, DYSF, PPP1R14B, STK3, HERC2P2, MOSPD1, BLZF1, EHD1, CDKN1A, CLMP, CDIP1, IGFBP4, CRYZL1, MPRIP, SLC49A3, DAPK3, SNTA1, TRAM2, ITGAX, DEMA1, FAM156A, PTDSS2, NEXN-AS1, HOXB3, KLF7,
PPP2R5B, SHISA4, PXN, MXRA8, RND3, SNX16, CDK9, NKX3-1, DHX35, TBC1D1, OGFRL1, AFF1, TGFBRAP1, GATD1, RAB22A, GPN1, APBB1, CNTNAP1, KANSL3, PIP4P2, LOC100507156, COPZ2, TGM2, PHETA1, WHAMMP3,
FEZ1, NEK7, ZNF185, PTPN14, IL6ST, NBPF15, PLEKHO2, LOC100506257, NR2F2, VSIR, GPRC5A, ADAMTSL5, DPP9, RAP1GDS1, ANKRD53, CPED1, GANC, HRAS, CTNS, PLEC, DOK1, EFL1, AAMDC, FZD6, ENDOD1,
CDCP1, BTBD9, SGMS2, SLC41A1, DISP1, ADAMTS6, GPRASP3, SERPINE1, PHF20, SLC9D1, RECK, IGFBP7, WDFY1, NT5C1B-RDH14, TAOK3, GSTO1, MAP1LC3B, LATS2, CCDC85B, MARK4, RTEL1, ERCC5, SEPTIN8, WDR37, NR1D1,
MTMR1, ADHFE1, LDAH, DEF8, TESK1, DEPP1, RFTN1, ZNF154, CASP3, APLP2, DMTN, AVEN, IDH3B, NBR1, ZNF25, SAR1A, DUBR, ZGPAT, LAMP1, RP2, JRK, SNRPN, MICU1, ELMO2, CTSK,
AMIGO1, TMEM40, XKR8, GOSR2, DOCK9, LRRC20, CSPG4, CSRP1, TRNP1, MYH7B, MYADM, CHMP3, GBE1, USP35, MYO5A, NAGK, SYS1, SERINC3, PSKH1, LIG4, SUMO3, SEC31A, SNURF, CLMB, OGFR,
SGTB, ITGB1, MXRA7, EXOC6B, GLTP, TRPV2, BICDL3P, LOXL2, KIF1C, HEBP1, DNAJC3, MAP1B, LOC100652925, ARHGAP23, NIPAL2, PINK1, FCRLB, ASXL1, ADAMTS7, CEP152, TBC1D25, THBS2, CYP2U1, ACOX3, ZC2HC1A,
FAH, TSPYL2, RMDN1, HELZ2, PDE5A, BOK, TARS3, AHSA2P, RAB5IF, SMTN, GPX8, GPX1, NSF, NBPF12, NMRK1, TCHP, CCDC102A, AP5S1, SEPTIN11, RAB29, FAM171A1, KRR1, FAS, ANKRD13A, DCUN1D3,
USP25, PLXNB3, NUMB, ZBTB18, TIMM17A, SMG6, METTL26, PDP1, CCNG1, HOMER3, RIPOR3, IDUA, SLC9A1, SNX29, STAT2, RTF2, GPSM1, ZNF175, ZNF707, GRK5, SHC1, ALDH9A1, FLNA, MAPKAP1, CCDC92,
VAT1, ZACN, NRBP2, SLC1A1, SLC30A4, MAP4K3, RNF103-CHMP3, DDAH1, TMEM150C, CC2D1B, UBE3A, MPP1, TMEM127, WASHC4, TJP2, POLR3F, ZFTRAF1, UBFD1, SCP2, HDAC11, SNX6, TRIM22, AP2A1, HERC2P9, FRMD4A,
TMOD2, SHARPIN, TSLIG3A, GSDMA, EXOC7, RAI14, SFXN5, WNT2B, TGIF2-RAB5IF, RAB3GAP1, DENND10, DBN1, ATP10D, UGCG, CD151, EXOC1, ARL2BP, VPS28, EVA1B, PKD2, MSANTD2, CYB5R3, CAMK2B, FNBP1, SIPA1,
JOSD2, PLEKHG5, SERTAD2, CLIC2, RPL26L1, PPP1R15A, GADD45A, GPR180, TNFRSF1A, GSTM2, AHNAK2, ARHGEF17, KIAA0513, ZNFX1, SRGAP1, YWHAQ, SRC, DNMBP, MPV17, ARL8A, ARHGAP29, CALCOCO1, CD274, NLRP1, SLIT2,
FAM114A1, MGST3, ENTPD4, ENTPD6, ZBED6, C3orf18, ZFAND3, TBC1D19, CREB3, SNX21, ADAM15, LOC100289580, CRADD, AK9, NCS1, CAP2, TSPAN4, FGD1, RASA3, TSR3, IGIP, CCDC80, ZNF23, NIPA1, NRBP1,
WDR45, MAPK14, HPS1, EFNB1, NPC1, VAMP5, BOD1L1, DYDC2, ERC1, FBN1, ETHE1, CAPRIN2

Low expression (854):
TPR, COP1, TMEM35B, PRG4, TRMT1L, CAAP1, CEP350, RO60, CENPL, LUC7L2, UCHL5, ODR4, IFT74, ACTR3B, FOXJ3, TOR3A, MRPS14, SMG7, PIGC, ACBD6, PMS2, DBR1, DARS2, PIGX, RFC2,
SPOCK2, SPDYE3, GGCT, NT5C3A, XPR1, STX6, TASP1, CDC73, SPICE1, USP42, PHF14, RC3H1, WDR88, PMS2P1, CLUL1, AIMP2, GTF2E1, LOC100129148, LOC100505932, ZNF473, TPI1P2, TBCCD1, DBF4, GEMIN2, YAE1,
RSBN1L, PMPCB, NAPEPLD, TOR1AIP1, EIF2B5, MPLKIP, COMMD2, RCOR2, DENND6A, AIRIM, STXBP5L, EEFSEC, RNF32-DT, HILPDA, MORN1, EIF2AK1, THAP7-AS1, SHPRH, SERHL, TNFRSF11A, RBAK, WDR53, NASP, EDEM3, RFC4,
PFKFB1, RBAK-RBAKDN, CYREN, APTR, KLHL28, CBX3, SASS6, DHX36, LINC00324, GSTZ1, ILF3-DT, RLF, ESR2, TIMM29, CACYBP, RPA3, UBA2, PSPH, SP4, MYNN, LINC01144, SRP14-DT, PRIM1, MMS22L, MTFR2,
RPN1, GMPS, MYBL2, LSM14A, NUP205, RNF32, ZNF684, DKFZP586I1420, EZH2, FBXO45, SMARCA5, KLHL20, UBL7-DT, RSRC1, NRF1, MBD4, NDUFS5, NDUFB4, C1QL3, THAP5, POLR2H, LARP1B, MTF2, SGO1, DHX9,
MRPL32, UBIAD1, PIGH, TGS1, RCC2, USP37, SDHAF3, KCNQ4, TBL1XR1, CNOT10, CARMIL3, CBX2, SUMF2, RNF168, FANCD2, HAUS8, MCM7, GMEB1, KNTC1, MRM2, DNAAF2, LOC100506504, TRIM24, PUS7, NRARP,
PARP2, LOC100289361, TMEM69, COA1, E2F2, TMEM209, RNF2, RNASEH1-DT, SNRPD1, PODXL2, TYW1, DMAC2L, L2HGDH, NR2C2AP, ZNF273, ACTR3C, XRCC2, ACTL6A, FAM20B, NGDN, ZSCAN21, IVNS1ABP, APOM, COQ3, C5orf22,
CEP83-DT, DNAJC2, TOPBP1, SNHG10, BCL2L2-PABPN1, PRICKLE3, TXNDC16, FAM185A, MYOM1, SF3A1, PABPN1, CNOT6, TUBD1, VKORC1L1, LYSET, LOC100507557, GMCL1, LNP1, DPH2, RAD1, LRRC58, TSEN15, ULBP1, STIL, SPATA32,
ASF1B, MBTD1, CHCHD2, CCNB1IP1, TMEM223, ESCO1, TMCC1, DNAJC19, OXNAD1, ALKBH4, PPM1L, UMPS, KIF22, TMEM140, DLEU2, ZNF212, FASTKD4, PAXIP1, SLC25A40, TMC8, ZNF713, ZNF519, KBTBD2, PHIP, PLPP2,
MUTYH, C14orf93, KIF2C, NCAPG2, PSMG3, GPATCH1, NDC80, ZNF608, FANCD2OS, SNORD81, SMARCC1, POLR2J4, TGFB3, POLD2, NSUN3, DEPDC4, MYO1G, RPGRIP1, CAGE1, GAS5, SPEN-AS1, VRK3, ACYP1, DHFR2, MRPL3,
BUD23, ZNF460, CASP8AP2, SLC25A13, PPP1R8, ACTRT3, ENTPD3, HMGB1, LOC729088, LSM8, RNF13, FEM1A, FAM133B, SKA1, WDHD1, PTCD1, MORC2-AS1, PEX1, ZBTB37, SMIM45, LOC100506302, PRDX6, ABHD3, IFT122, SUCO,
TRAIP, PHOSPHO2, FKBPL, SWT1, BAZ1A, MRPS17, RABGAP1L, AKR1A1, TMEM143, BLM, LOC100133315, ZNRF2, WNT4, SLC25A15, DUS4L, KMT2E-AS1, LOC100506114, AUNIP, PHF10, NUP42, TNPO3, DEPDC1B, SGPP2, LSM5, RPL23P8,
GATM, UBXN11, FUT2, SLC25A33, ZNF107, GNL2, CASD1, CEP76, RFC3, CHERP, PPP1R3E, CCDC138, PAXIP1-DT, URI1, MAGEF1, MND1, PDCD2L, ZBTB48, CDC45, OLMALINC, EIF2A, LOC100507462, PRKCZ, FIGNL1, CNNM3-DT,
SPDYE1, LOC100287042, GK5, CNBP, RNF220, ZNF639, HHEX, IQCN, DDX49, LRRC74BNL, FAM86C2P, PRMT9, LMNB1, CHAF1A, PARL, OIP5-AS1, APOBEC2, MRPS22, DCAF11, SNW1, NUDT1, FASTKD1, GLRX2, H2AC17, QTRT2,
CEBPG, C4orf46, MIMS1, BRIX1, KCNMB3, LONRF3, FBXO5, POLE2, HNRNPA2B1, ALG8, HMGXB4, SEPTIN1, TOMM70, TMED4, NUP43, ENOSF1, PMS2P2, ORC3, ATP5MF-PTCD1, DDTL, ZBED8L, MSL3B, CCT6A, VWA1, NSUN5,
DDT, LOC100288842, LIN52, PAK6, TMX1, ALG10, XXYLT1, LMLN, METTL2B, STON2, MAN1B1-DT, ORC1, ZNF92, USF3, PALB2, MAP4K1, RAB33B, ECE2, POP7, ANGEL1, EFCAB11, PATZ1, PTMA, MTAP, FANCI,
CTCF, LSG1, SNX4, RFXANK, LRRC61, COX17, SENP6, MYCBP, VCPKMT, PAXIP1-AS2, ATAT1, KIF15, SGF29, DCUN1D1, TSLIG1, TMPO, PLIN5, ELF2, KDM1A, CHURC1, MRPL57, ZMYND12, ORC5, H19, NSUN4,
DNALI1, RMP64, FCGBP, GJA9-MYCBP, GDF1, PPIH, LINC00482, DNAJB11, MLXIPL, BCL2L11, CYCS, ZC3H6, E2F8, RP9, RBM48, LDLRAD4, TAF11, ARID2, FAM117B, BUD31, CCDC34, HDAC1, LINC00339, CYP1A1, RNU7-1,
MIR9-3HG, H2AZ2, RUVBL1, C11orf71, ZSCAN25, FAM86JP, SMC4, IQCC, RPL21, NUP35, DHPS, KTN1-AS1, POLQ, LOC100506634, H2BC8, KICS2, NUSAP1, NAA50, CTDSPL2, SEH1L, ERI2, RHBDD3, OARD1, CERS1, ZNF786,
DERL3, DNA2, NDUFB5, BAZ1B, FBXW9, PCK2, TPTE2P5, ZNF394, HCN2, METTL4, PTGR2, MCM10, ZNF852, NAA16, ZNF277, PSMA2, CDT1, METTL6, MZT1, GTPBP10, VIPR1, ANP32A, DCAF7, SNRNP40, BORA,
TRMT10C, TIMM44, LINC03040, TMEM60, SCARNA2, ZRANB3, TFRC, HIPK1, GTPBP3, USP16, ARIH2OS, GAS5-AS1, UMAD1, PPIA, PKMYT1, H2AC20, SIAH2, TRAPPC6B, MRPL47, BPGM, NDUFA5, CENPH, COXFA4, EMC9, DNAL1,
TOR1AIP2, TLE3, NBR2, SETD9, LOC100506248, ASNS, QRSL1, ZNF800, POLE3, DICER1, FANCM, YEATS4, DHRS12, GTF2IRD2P1, CHDH, SAFB, RASAL1, POLA2, SYT12, KRI1, SENP2, CYP51A1, TFR2, YJU2, PHF7,
ALG1L1P, GTF2H4, METTL21A, UBA5, TIMMDC1, SNORD76, ZNF518A, CHEK2, BARD1, C19orf44, SYNJ2BP-COX16, TIGD4, HNRNPA1L2, MYBPC2, EAF1, EXOC3-AS1, HOOK1, STYXL1, CCDC126, ZNF3, LOC653712, OIP5, LIN9, ZBTB11-AS1, KRIT1,
HMGN2, YWHAG, MYH11, RWDD2B, GLRX5, HIRA, ALKBH1, MKKS, EXOSC10, KIAA2013, NUP155, OCLM, SPC24, DDX11, DDIT4, PLK4, SENP5, BCDIN3D-AS1, LOC100507670, DCAF15, TTF2, CASP2, LINC00987, KMT2E, PDCD2,
RAD51B, MYO15B, PLAGL1, C19orf38, MAPK8IP2, ANKHD1-EIF4EBP3, POU2F1, BCDIN3D, PLEKHA8, MTF1, RAD51, CSPG5, LHX4-AS1, ING3, TMEM51-AS1, IMPA2, SKA3, C17orf100, RALA, FAM86B3P, RAB42, COCH, GPBP1L1, ANKHD1, RANBP1,
NUP107, GOLGA2P5, SNHG15, NF2, SGO2, FOXK1, UPK2, GON7, RBM28, BRAF, KIAA1143, IFT80, STYX, FGD3, LOC400099, ZNF12, TMEM44-AS1, WEE2-AS1, RALGAPA2, RPA2, DHODH, NUFIP1, PPP2R5E, GNB1L, TIPIN,
WDR89, LOC100506071, SLC25A19, ARF5, YTHDF2, MAZ, UQCRHL, GPR35, COX16, LOC401068, SRRT, SNRPD3, MEX3A, CBLL1, UBN2, WDR5B, SSU72, DDIAS, CBY3, CEP97, SF3A2, ATP6V0A2, PROSER1, ARMC8, DCLRE1B,
AANAT, TRRAP, PHF5A, CDC7, USP1, MSL2, PTPN6, CCDC125, BMP8B, MTHFD1, XRCC3, ABHD11, TFPT, LMTK2, MIX23, ATAD5, ARIH2, FAF1, BRPF1, SLX4IP, RNASEH2A, LOC100288846, CMSS1, ZNF362, B4GALNT3,
ARPC5, PTPN7, CDCA5, SMAD1, ALOX12B, DLEU1, AKAP1, SMIM12, FRG1, CDC6, IQCB1, ARID1B, LRRC8B, FANCC, POLR1D, AK2, COX19, N4BP3, YBX2, WNK2, LOC100507599, SMIM8, ECI1, MYO7A, PPIG,
MCM2, WDR33, RALGAPA1, LARGE2, OGFRP1, ECSIT, ERH, RCC1, UQCRH, CISH, EPOP, BRD1, LOC100630918, MIR4657, LOC100507250, HSCB, MTFP1, ABHD18, HOMEZ, FIRRM, MCM6, TMEM116, LRGUK, PPP4R3A, AOC3,
SDHAP1, ATP6V0B, ZNF77, POLR2J2, HES1, SLC39A9, SPON2, MCM9, OLFM2, KBTBD6, FAM220A, POLR2J3, MYADML2, TEDC1, AFG1L, ZWILCH, AGPAT5, APEX1, THAP9, MIDEAS, TECR, PNRC2, PURB, TOLLIP-DT, CDK1,
SNORA55, ADNP2, MIR4712, RNF216, CMTM8, TOMM7, ZMYM2, SOX4, CDCA8, ATP2A3, ENTPD5, STAG3, TUBGCP5, TTC5, ZNF398, BEGAIN, CFAP53, SNORD79, TRA2B, TCF20, LOC441242, RDM1, MIR621, TMEM254-AS1, PMS2CL,
CLN6, PIK3R4, GFM1, MGC27345, PTBP3, NDUFA6, BRCA1, ZNRF3, PRUNE1, RPL24, ACVR2B, GNL3, MARK3, AGBL3, PKDREJ, XPO4, BRD4, VHL, SLC27A3, BORCS8, PPP2R5C, SNIP1, RSPH4A, PPFIA3, NRL,
CHKA, C2orf69, AOC2, VRK1, CDKN3, SF3A3, EXOSC8, RPL35A, DDX39A, SLC60A2, LOC642361, CPSF2, SYCE2, H2AC12, LSM7, CHKB-DT, MIPEPP3, LYRM4, MTO1, LRRC70, ZBTB1, NUP85, AKAP8L, SPRYD4, MIR3940,
SPC25, TERT, CEP128, CLASP2

Gene set: NCI-H2052
disease: mesothelioma (pleura primary) (Cell Line Ontology, CLO_0008042)
